ZNF883 (zinc finger protein 883)
Homo sapiens, DoRothEA, low-confidence levels D and E

Confidence scale: A (highest, curated) to E (lowest, predicted from motifs or co-expression)

Confidence E, positive mode of regulation (48):
ACYP2 ADGRL3 ANKRD29 BBOF1 BEX3 BIVM C12orf60 C6 CACNA2D3 CHIC1 CLASP2 CUTC DEMA1 DLG2 DMGDH DPH5 DSN1 DUS4L ERCC8 ERMAP FAM229B IFT81 IFT88 IRAK1BP1 LMLN
LYPLAL1 MDH1B MOCS2 NDUFA5 NUBPL NUDT7 RAB12 SMIM30 SPAG16 TATDN3 TDRD3 THNSL1 TMEM168 TMEM67 TRPC1 WWP1 ZBED11 ZFP37 ZNF25 ZNF300 ZNF415 ZNF418 ZNF846
